Organism: Rattus norvegicus
Source: miEAA, GO Annotations indirect mature

microRNAs (4):
rno-miR-24-3p rno-miR-141-3p rno-miR-133a-5p rno-miR-350

microRNA set: stress-activated protein kinase signaling cascade (GO:0031098)
